immune complex clearance
Canis lupus familiaris, Gene Ontology annotations

A process directed at removing immune complexes from the body. Immune complexes are clusters of antibodies bound to antigen, to which complement may also be fixed, and which may precipitate or remain in solution.

Identifier: GO:0002434
Parent terms: is a immune effector process
Aspect: biological process
Evidence codes: IEA electronic annotation; ISS sequence or structural similarity

Genes annotated directly (1):
- CLU (clusterin): involved in, IEA; ISS
